Organism: Homo sapiens
Source: miEAA, TransmiR Transcription factors precursor

microRNAs (603):
hsa-mir-1843, hsa-mir-340, hsa-mir-609, hsa-mir-4326, hsa-mir-548l, hsa-mir-151a, hsa-mir-585, hsa-mir-548h-3, hsa-mir-5687, hsa-mir-33a, hsa-mir-671, hsa-mir-5699, hsa-mir-4672, hsa-mir-1255b-2, hsa-mir-661, hsa-mir-378i, hsa-mir-6861, hsa-mir-1244-1, hsa-mir-12133, hsa-mir-103a-1, hsa-mir-1285-1, hsa-mir-3684, hsa-mir-6879, hsa-mir-12136, hsa-mir-938,
hsa-mir-92a-1, hsa-mir-1289-2, hsa-mir-6512, hsa-mir-6770-1, hsa-mir-6769a, hsa-mir-4292, hsa-mir-4666a, hsa-mir-7706, hsa-mir-137, hsa-mir-6728, hsa-mir-8055, hsa-mir-1243, hsa-mir-335, hsa-mir-2277, hsa-mir-6529, hsa-mir-1273c, hsa-mir-4664, hsa-mir-130a, hsa-mir-6784, hsa-mir-23c, hsa-mir-3616, hsa-mir-4758, hsa-mir-188, hsa-mir-6731, hsa-mir-4676,
hsa-mir-1224, hsa-mir-4497, hsa-mir-6870, hsa-mir-608, hsa-mir-4523, hsa-mir-1289-1, hsa-mir-548aa-2, hsa-mir-4729, hsa-mir-8057, hsa-mir-10400, hsa-mir-1226, hsa-mir-1231, hsa-mir-6778, hsa-mir-3614, hsa-mir-4744, hsa-mir-6819, hsa-mir-212, hsa-mir-4657, hsa-mir-3180-3, hsa-mir-1296, hsa-mir-3139, hsa-mir-6807, hsa-mir-32, hsa-mir-6746, hsa-mir-3917,
hsa-mir-3978, hsa-mir-489, hsa-mir-5009, hsa-mir-6732, hsa-mir-6858, hsa-mir-6812, hsa-mir-5692c-2, hsa-mir-6860, hsa-mir-5000, hsa-mir-6855, hsa-mir-4648, hsa-mir-3618, hsa-mir-4480, hsa-mir-6842, hsa-mir-590, hsa-mir-548c, hsa-mir-3166, hsa-mir-5581, hsa-mir-744, hsa-mir-22, hsa-mir-6871, hsa-mir-548b, hsa-mir-342, hsa-mir-1229, hsa-mir-378a,
hsa-mir-4667, hsa-mir-885, hsa-mir-4724, hsa-mir-7150, hsa-mir-10522, hsa-mir-193a, hsa-mir-8082, hsa-mir-583, hsa-mir-601, hsa-mir-6132, hsa-mir-4671, hsa-mir-500a, hsa-mir-4653, hsa-mir-6850, hsa-mir-5680, hsa-mir-570, hsa-mir-8085, hsa-mir-502, hsa-mir-1225, hsa-mir-124-1, hsa-mir-5572, hsa-mir-4422, hsa-mir-504, hsa-mir-4659a, hsa-mir-1306,
hsa-mir-7703, hsa-mir-4308, hsa-mir-6828, hsa-mir-7-1, hsa-mir-6772, hsa-mir-12114, hsa-mir-4665, hsa-mir-4498, hsa-mir-548ao, hsa-mir-12130, hsa-mir-4762, hsa-mir-449b, hsa-mir-6793, hsa-mir-455, hsa-mir-641, hsa-mir-4632, hsa-mir-8075, hsa-mir-4489, hsa-mir-20a, hsa-mir-6762, hsa-mir-7110, hsa-mir-2110, hsa-mir-4677, hsa-mir-4733, hsa-mir-18a,
hsa-mir-1288, hsa-mir-6766, hsa-mir-12115, hsa-mir-5682, hsa-mir-4446, hsa-mir-4794, hsa-mir-449a, hsa-mir-4695, hsa-mir-620, hsa-mir-5003, hsa-mir-6738, hsa-mir-31, hsa-mir-3116-1, hsa-mir-4637, hsa-mir-4649, hsa-mir-6786, hsa-mir-6848, hsa-mir-624, hsa-mir-5688, hsa-mir-887, hsa-mir-551a, hsa-mir-7976, hsa-mir-4442, hsa-mir-644a, hsa-mir-634,
hsa-mir-606, hsa-mir-5586, hsa-mir-19a, hsa-mir-3688-2, hsa-mir-9901, hsa-mir-6859-3, hsa-mir-532, hsa-mir-6853, hsa-mir-1278, hsa-mir-621, hsa-mir-619, hsa-mir-3615, hsa-mir-10523, hsa-mir-1238, hsa-mir-3677, hsa-mir-7112, hsa-mir-4999, hsa-mir-2861, hsa-mir-4499, hsa-mir-3610, hsa-mir-25, hsa-mir-4315-1, hsa-mir-6816, hsa-mir-6847, hsa-mir-6882,
hsa-mir-2682, hsa-let-7g, hsa-mir-1207, hsa-mir-6889, hsa-mir-3163, hsa-mir-28, hsa-mir-4540, hsa-mir-652, hsa-mir-6818, hsa-mir-7155, hsa-mir-6511a-1, hsa-mir-3920, hsa-mir-12116, hsa-mir-219a-1, hsa-mir-4747, hsa-mir-6830, hsa-mir-19b-1, hsa-mir-1286, hsa-mir-4723, hsa-mir-604, hsa-mir-4761, hsa-mir-4634, hsa-mir-5194, hsa-mir-12132, hsa-mir-101-2,
hsa-mir-718, hsa-mir-3938, hsa-mir-1205, hsa-mir-638, hsa-mir-941-3, hsa-mir-3115, hsa-mir-8064, hsa-mir-636, hsa-mir-1290, hsa-mir-5006, hsa-mir-558, hsa-mir-1537, hsa-mir-4731, hsa-mir-5787, hsa-mir-4728, hsa-mir-6803, hsa-mir-6808, hsa-mir-3183, hsa-mir-6810, hsa-mir-6739, hsa-mir-224, hsa-mir-4470, hsa-mir-3654, hsa-mir-658, hsa-mir-378e,
hsa-mir-548v, hsa-mir-6893, hsa-mir-132, hsa-mir-4439, hsa-mir-6502, hsa-mir-6075, hsa-mir-17, hsa-mir-548ar, hsa-mir-944, hsa-mir-625, hsa-mir-33b, hsa-mir-3657, hsa-mir-6745, hsa-mir-6804, hsa-mir-124-2, hsa-mir-765, hsa-mir-7974, hsa-mir-6825, hsa-mir-6777, hsa-mir-6719, hsa-mir-3936, hsa-mir-139, hsa-mir-6735, hsa-mir-1302-3, hsa-mir-1184-2,
hsa-mir-762, hsa-mir-320b-1, hsa-mir-3120, hsa-mir-7845, hsa-mir-10397, hsa-mir-4641, hsa-mir-548f-2, hsa-mir-6513, hsa-mir-181d, hsa-mir-12119, hsa-mir-3164, hsa-mir-125a, hsa-mir-617, hsa-mir-1184-1, hsa-mir-6856, hsa-mir-4654, hsa-mir-93, hsa-mir-550a-3, hsa-mir-3198-1, hsa-mir-548as, hsa-mir-941-4, hsa-mir-941-5, hsa-mir-9-1, hsa-mir-6867, hsa-mir-6841,
hsa-mir-1276, hsa-mir-6729, hsa-mir-4458, hsa-mir-550a-1, hsa-mir-1233-1, hsa-mir-3150a, hsa-mir-6880, hsa-mir-550a-2, hsa-mir-1908, hsa-mir-1255a, hsa-mir-3180-2, hsa-mir-647, hsa-mir-635, hsa-mir-5690, hsa-mir-556, hsa-mir-3609, hsa-mir-4684, hsa-mir-5090, hsa-mir-3661, hsa-mir-3121, hsa-mir-505, hsa-mir-548am, hsa-mir-128-2, hsa-mir-4674, hsa-mir-4700,
hsa-mir-7161, hsa-mir-1292, hsa-mir-6511b-1, hsa-mir-6740, hsa-mir-4449, hsa-mir-603, hsa-mir-8089, hsa-mir-548j, hsa-mir-4647, hsa-mir-6859-1, hsa-mir-3180-1, hsa-mir-486-1, hsa-mir-3180-5, hsa-mir-5707, hsa-mir-1538, hsa-mir-26a-1, hsa-mir-4688, hsa-mir-3153, hsa-mir-5191, hsa-mir-4707, hsa-mir-135b, hsa-mir-1253, hsa-mir-3180-4, hsa-mir-12127, hsa-mir-3675,
hsa-mir-4785, hsa-mir-6734, hsa-mir-548aq, hsa-mir-6829, hsa-let-7e, hsa-mir-6832, hsa-mir-5708, hsa-mir-937, hsa-mir-653, hsa-mir-4655, hsa-mir-6742, hsa-mir-1200, hsa-mir-6813, hsa-mir-3170, hsa-mir-1234, hsa-mir-3908, hsa-mir-4479, hsa-mir-4768, hsa-mir-6797, hsa-mir-106b, hsa-mir-500b, hsa-mir-4673, hsa-mir-4651, hsa-mir-320a, hsa-mir-876,
hsa-mir-1913, hsa-mir-4660, hsa-mir-584, hsa-mir-12129, hsa-mir-766, hsa-mir-4690, hsa-mir-6869, hsa-mir-3162, hsa-mir-5092, hsa-mir-1294, hsa-mir-3173, hsa-mir-4640, hsa-mir-6854, hsa-mir-3648-2, hsa-mir-3613, hsa-mir-3926-1, hsa-mir-1302-10, hsa-mir-4635, hsa-mir-6846, hsa-mir-548d-1, hsa-mir-4797, hsa-mir-1206, hsa-mir-1199, hsa-mir-6822, hsa-mir-3151,
hsa-mir-4799, hsa-mir-6831, hsa-mir-1271, hsa-mir-4658, hsa-mir-12122, hsa-mir-4745, hsa-mir-577, hsa-mir-501, hsa-mir-564, hsa-mir-663a, hsa-mir-2909, hsa-let-7i, hsa-mir-1322, hsa-mir-3605, hsa-mir-218-2, hsa-mir-3620, hsa-mir-8086, hsa-mir-4453, hsa-mir-378d-2, hsa-mir-4519, hsa-mir-3960, hsa-mir-107, hsa-mir-1976, hsa-mir-595, hsa-mir-4515,
hsa-mir-326, hsa-mir-8066, hsa-mir-4796, hsa-mir-6824, hsa-mir-4434, hsa-mir-2355, hsa-mir-3117, hsa-mir-613, hsa-mir-4787, hsa-mir-6852, hsa-mir-7844, hsa-mir-99b, hsa-mir-1302-11, hsa-mir-568, hsa-mir-452, hsa-mir-6748, hsa-mir-3909, hsa-mir-6727, hsa-mir-760, hsa-mir-1183, hsa-mir-551b, hsa-mir-576, hsa-mir-181c, hsa-mir-664b, hsa-mir-7152,
hsa-mir-3128, hsa-mir-6836, hsa-mir-4696, hsa-mir-4709, hsa-mir-3194, hsa-mir-6844, hsa-mir-3940, hsa-mir-939, hsa-mir-7843, hsa-mir-1244-2, hsa-mir-7855, hsa-mir-10398, hsa-mir-940, hsa-mir-1182, hsa-mir-3133, hsa-mir-582, hsa-mir-3135a, hsa-mir-6866, hsa-mir-449c, hsa-mir-941-2, hsa-mir-6741, hsa-mir-6865, hsa-mir-503, hsa-mir-1256, hsa-mir-579,
hsa-mir-555, hsa-mir-3922, hsa-mir-4517, hsa-mir-103a-2, hsa-mir-4257, hsa-mir-3941, hsa-mir-8078, hsa-mir-569, hsa-mir-6776, hsa-mir-198, hsa-mir-6090, hsa-mir-30c-1, hsa-mir-1281, hsa-mir-941-1, hsa-mir-153-2, hsa-mir-3140, hsa-mir-6755, hsa-mir-6845, hsa-mir-7705, hsa-mir-101-1, hsa-mir-15b, hsa-mir-5582, hsa-mir-5585, hsa-mir-3671, hsa-mir-922,
hsa-mir-3137, hsa-mir-4474, hsa-mir-6805, hsa-mir-3939, hsa-mir-4753, hsa-mir-6876, hsa-mir-5094, hsa-mir-4476, hsa-mir-6770-3, hsa-mir-4748, hsa-mir-548k, hsa-mir-660, hsa-mir-1825, hsa-mir-30e, hsa-mir-3680-2, hsa-mir-1469, hsa-mir-5588, hsa-mir-6779, hsa-mir-6802, hsa-mir-1180, hsa-mir-3658, hsa-mir-4306, hsa-mir-4477b, hsa-mir-4669, hsa-mir-618,
hsa-mir-8072, hsa-mir-1184-3, hsa-mir-3692, hsa-mir-4681, hsa-mir-6717, hsa-mir-362, hsa-mir-3161, hsa-mir-10396a, hsa-mir-4467, hsa-mir-4644, hsa-mir-4511, hsa-mir-6874, hsa-mir-10392, hsa-mir-4281, hsa-mir-6084, hsa-mir-578, hsa-mir-152, hsa-mir-4668, hsa-mir-3714, hsa-mir-8073, hsa-mir-648, hsa-mir-6079, hsa-mir-1302-2, hsa-mir-607, hsa-mir-3611,
hsa-mir-548s, hsa-mir-548ac, hsa-mir-605, hsa-mir-873, hsa-mir-597, hsa-mir-3155a, hsa-mir-637, hsa-mir-548o-2, hsa-mir-4485, hsa-mir-6780b, hsa-mir-4633, hsa-mir-7846, hsa-mir-3665, hsa-mir-548aw, hsa-mir-6864, hsa-mir-4315-2, hsa-mir-4300, hsa-mir-921, hsa-mir-548au, hsa-mir-5706, hsa-mir-4786, hsa-mir-4469, hsa-mir-6761, hsa-mir-34a, hsa-mir-3193,
hsa-mir-548n, hsa-mir-4473, hsa-mir-4804, hsa-mir-339, hsa-mir-4323, hsa-mir-3181, hsa-mir-4692, hsa-mir-4755, hsa-mir-10399, hsa-mir-600, hsa-mir-16-2, hsa-mir-4749, hsa-mir-4734, hsa-mir-3134, hsa-mir-612, hsa-mir-4466, hsa-mir-1303, hsa-mir-1914, hsa-mir-1204, hsa-mir-4726, hsa-mir-591, hsa-mir-3943, hsa-mir-345, hsa-mir-6827, hsa-mir-4639,
hsa-mir-6849, hsa-mir-424, hsa-mir-3678

microRNA set: TRIM25
